Organism: Macaca mulatta
Source: Gene Ontology annotations
Aspect: biological process
Evidence codes: IEA electronic annotation

Genes annotated directly: involved in, IEA (4):
NXPE3 DLL1 SLC39A7 GATA6

Further genes annotated to more specific terms (41):
- LSR (lipolysis stimulated lipoprotein receptor)
- TGFB2 (transforming growth factor beta 2)
- DSC1 (desmocollin 1)
- KRT25 (keratin 25)
- A0A5F8A465
- IL18 (interleukin 18)
- WNT10A (Wnt family member 10A)
- ALOX12 (arachidonate 12-lipoxygenase, 12S type)
- TP63 (tumor protein p63)
- ALOXE3 (arachidonate lipoxygenase 3)
- TMEM79 (transmembrane protein 79)
- CDH3 (cadherin 3)
- LOC717517 (group 10 secretory phospholipase A2)
- FZD3 (frizzled class receptor 3)
- PNPLA1 (patatin like phospholipase domain containing 1)
- APCDD1 (APC down-regulated 1)
- UGCG (UDP-glucose ceramide glucosyltransferase)
- INHBA (inhibin subunit beta A)
- KRT71 (keratin 71)
- DLX3 (distal-less homeobox 3)
- LOC694289
- HDAC3 (histone deacetylase 3)
- GRHL3 (grainyhead like transcription factor 3)
- PLEC (plectin)
- SOX9 (SRY-box transcription factor 9)
- CLDN1 (claudin 1)
- KRT16 (keratin 16)
- CYSRT1 (cysteine rich tail 1)
- BCL2 (BCL2 apoptosis regulator)
- RHBDF2 (rhomboid 5 homolog 2)
- KRT28 (keratin 28)
- ALX4 (ALX homeobox 4)
- CLDN4 (claudin 4)
- KRT27 (keratin 27)
- FA2H (fatty acid 2-hydroxylase)
- ALOX12B (arachidonate 12-lipoxygenase, 12R type)
- SFN (stratifin)
- KDF1 (keratinocyte differentiation factor 1)
- HDAC1 (histone deacetylase 1)
- KLF4 (KLF transcription factor 4)
- A0A5F8AGU9

GO term: skin epidermis development
The process whose specific outcome is the progression of the skin epidermis over time, from its formation to the mature structure.
Identifier: GO:0098773
Parent terms: is a epidermis development; is a epithelium development; part of skin development
Child terms with annotated genes: hair follicle development (20); limb epidermis development (1); establishment of skin barrier (23)
